Organism: Canis lupus familiaris
Source: Gene Ontology annotations
Aspect: biological process
Evidence codes: IEA electronic annotation; ISS sequence or structural similarity

Genes annotated directly (1):
- PAX8 (paired box 8): involved in, ISS

Genes annotated directly: involved in, IEA (7):
BMP7, LHX1, FGF10, BMP4, REN, OSR1, ZBTB16

Further genes annotated to more specific terms (21):
- NOG (noggin)
- GDNF (glial cell derived neurotrophic factor)
- CALB1 (calbindin 1)
- WT1 (WT1 transcription factor)
- SMAD6 (SMAD family member 6)
- SMAD7 (SMAD family member 7)
- CRLF1 (cytokine receptor like factor 1)
- PKD2 (polycystin 2, transient receptor potential cation channel)
- GPC3 (glypican 3)
- KIF26B (kinesin family member 26B)
- HS3ST3A1 (heparan sulfate-glucosamine 3-sulfotransferase 3A1)
- GATA3 (GATA binding protein 3)
- CER1 (cerberus 1, DAN family BMP antagonist)
- TGFB1 (transforming growth factor beta 1)
- LOC489516 (heparan sulfate glucosamine 3-O-sulfotransferase 3B1)
- WNT11 (Wnt family member 11)
- SMAD5 (SMAD family member 5)
- SFRP1 (secreted frizzled related protein 1)
- FOXJ1 (forkhead box J1)
- FGF1 (fibroblast growth factor 1)
- GREM1 (gremlin 1, DAN family BMP antagonist)

GO term: mesonephros development
The process whose specific outcome is the progression of the mesonephros over time, from its formation to the mature structure. In mammals, the mesonephros is the second of the three embryonic kidneys to be established and exists only transiently. In lower vertebrates such as fish and amphibia, the mesonephros will form the mature kidney.
Identifier: GO:0001823
Synonyms: Wolffian body development
Parent terms: is a kidney development
Child terms with annotated genes: mesonephric epithelium development (26)
